smoothened binding
Bos taurus, Gene Ontology annotations

Binding to a smoothened (smo) protein, which interacts with patched to transmit hedgehog signals.

Identifier: GO:0005119
Synonyms: smo binding
Parent terms: is a G protein-coupled receptor binding
Aspect: molecular function
Evidence codes: IEA electronic annotation

Genes annotated directly: enables, IEA (4):
- BBS1 (Bardet-Biedl syndrome 1)
- PTCH1 (patched 1)
- PTCH2 (patched 2)
- TMED2 (transmembrane p24 trafficking protein 2)
